CTSZ
Homo sapiens, miEAA, miRTarBase mature

microRNAs (4):
hsa-miR-128-3p, hsa-miR-615-3p, hsa-miR-26b-5p, hsa-miR-505-3p
